Organism: Homo sapiens
Source: Harmonizome dataset GeneRIF Biological Term Annotations
Set type: biological term
Association: gene-biological term associations from literature-supported statements describing functions of genes
Measurement: association by literature curation

Genes (1855):
SACK1H UCHL1 RPE65 MIR31 FURIN IFNG GJA1 CASR MYO7A ERCC4 LY6E ADRA1A GCK MTMR3 PRPH2 IL2 STK11 DLC1 TIMP4 PDE6B VSX1 DCDC2 CD55 APOL1 PSEN1
CSNK2B PPP2R1A TYRP1 THAP1 GNAS N4BP2 NGB HSPA5 NPC1 SKP2 WNT3A NPHS1 PSMD7 HLA-G CHRNA3 ADM NFATC1 MIA3 CNP DUSP10 PRKCI PPARGC1A HSD3B1 TBX21 F2
CAPN10 TFR2 TOR1A NCOA3 RPLP2 IL2RA PANK2 F9 ATXN10 CUBN ZNF350 APOA4 CPSF4 SRR HULC P2RY12 BCL6 FCER1A PTH APEX1 BGLAP KIF21B HTR1F ALOX15 IL6
CTSS NLRP3 ERCC2 CYSLTR1 SRD5A2 MC1R SH2D1A HDC TRAF3 SLC15A4 RNF41 FLG PRCP ITGA9 LMNA CCND1 GAD1 CNTNAP2 A2M CD72 HGD NR3C2 CMYA5 ADAMTS5 TAC1
P2RX7 DHCR7 DLX1 NFKB1 ECE1 PGC H2BW1 RNF213 GJB4 CASP8 ADAM33 APOM DAPK1 ARHGAP4 RAD52 TGFA ELN TOX3 HRH4 CC2D1A CHRNA2 C4A GLIS1 CDA EFNA1
SLC19A1 CARD14 MYH7 ACTN4 CHRNA4 MTSS1 CD86 GFAP LEPR SERPING1 KRIT1 CDH17 FPR2 FAH ITLN1 FGFR2 INSIG2 KRT1 ABCB1 NOC3L PRM1 BLID LEP MIR27A CAPN3
RBP4 NUDT1 TLL1 ESR1 LHCGR TPO CAMSAP3 SERPINA6 UCP2 SOX5 NOD1 RS1 FAM13A TERT CLU TEF MT-ND4 SPG11 CXCL8 UBAC2 NME1 SAA1 SLC6A4 ARHGEF28 NR2E3
PTCH1 RAD50 CYP3A7 IL10 ADIPOR1 MCF2L2 SLC34A2 LTA NOTCH1 COL6A1 PTGER4 ACSL1 REV3L IFNGR2 CRISPLD2 HTR2A ADRA2A EPCAM IL16 ACAT2 CHRNA7 KIR3DS1 DNMT3B TP73 APOC2
CDKN1B GLUD1 AOAH CTH TSC2 FKBP6 AMH IL12B MIR7-1 TNNT2 ZNF644 BTRC HGF EGR3 EYS ATP1A3 ADRB3 CRYAB CLCA1 IL21 ABCB4 ENG AKT1 BCL11A PTPN22
GHR CASP7 NFKBIA STAT4 PEMT KLHL10 LCE3B GCLC RAD54B IDH2 FGB KIR2DS4 HTR2C NKX2-5 DKK1 AGER NBN MTHFR HBA1 RARRES2 CNR1 FKRP TMEM121 NDP GDF9
VIP PRPF31 IL13 FNDC5 IGF1 NPC1L1 NOCT CHRNA6 FCGRT TRAF6 GCKR FGD1 MAPT MLC1 PRKN LCE3D CABIN1 TRPC6 MATN3 IL6R DPP10 XRCC4 ASIC1 ZBTB12 IRAK1
FGF4 IRS1 IL23A CRYAA PLA2G6 KLK1 SELP F11R GAD2 HES7 WRN CTRC UBIAD1 MIR21 CLPTM1L WASHC5 MSH6 CCN2 CYP11B2 KCNH2 BCL2 ADIPOR2 NEDD4 MMP8 KL
ARHGEF3 ARHGEF10 GCLM SCN8A ABCC2 SOST CCR5 PCMT1 HBE1 TFF3 FRMD7 NR1I2 CDKN2B HSD17B6 TLR4 RAC1 MUC16 HLA-B CDKAL1 ATG10 POMGNT1 SLC7A7 HOXA11 GHRHR SIRT2
SLCO1B3 PTEN CD27 SOHLH2 IL17F RENBP WNT9B GNAQ GJA3 MYO1E MITF VAMP8 MYBBP1A PAX6 CPE CST3 PLA2G7 MEF2C RAF1 MANBA CD164L2 HHIP DISC1 PCSK2 MIP
SPINK5 RAB3A HDAC9 CDKN1A ABCA4 EXOC3L2 PAH BPY2 DPYD IRAK4 FOXH1 GSK3B FMR1 AGTR1 APOB MVK TYR CSK HSPB8 CPVL MIR181B2 DKC1 PRNP PITX3 FASLG
F12 HLA-DPB1 NLRP1 F8 STON2 CNGA3 HAND1 PSORS9 TBKBP1 CRYBB1 HSD17B1 HSPA1A F10 IDS CD28 ALOX12 COL2A1 KCNT1 PLAU CYP1A1 IL23R ARID5B GSTP1 SLC26A4 CNDP1
ADRA2B CC2D2A PSORS1C2 GJC2 NAGLU NEK2 FOXO3 PRDM9 EDN3 IGH APOE TNFRSF11A OLR1 CYP3A5 DGKQ UTS2B TLR2 LTA4H PDYN IRF5 FCRL4 ELOVL4 HLA-DPA1 KYNU MAG
ALPL TUBB3 HOXD9 NIPBL BIRC5 HPS1 PIK3CA TOLLIP GSTM3 ZEB1 GLO1 CHRNB3 HR IL12A VPS35 CXCL12 IRF6 IL17A ERCC1 PROC FGA DAOA-AS1 UMOD CASP3 PECAM1
PTPN13 AKAP10 ARMS2 BMPR2 COL3A1 NANOS3 TCF7L2 HOXC9 ARNT LCE3C FTL GUCY1B1 ASAH1 FCRLB PML AKR1B1 AGTR2 HSPA2 KIR3DL1 ECM1 STAT3 ATP2C1 COCH HAX1 RPLP0
HOXD13 BAX TSC1 OFCC1 JAK1 OPTN PGAM4 PSMB9 CYP4F2 GADL1 CACNA1H FGGY DNAJC13 LRRK2 MBD5 UGT2B7 HSPA4 TGFBR3 RARA CRYGD IL2RB CHRM1 MRPL4 TNNI2 SELE
IL1A MSR1 UGT1A7 MC4R UNC13D ATP13A2 TRIB3 PAFAH1B1 FBN1 EN2 RGS2 SERPINE1 SERPINC1 SMPD1 SLC1A2 STX11 SPINK1 DSPP INSR CYSLTR2 CCKAR PTGS2 LSM1 POMC COL17A1
SHANK3 LAMA1 GDF1 GHRL SORL1 PPARGC1B EFNB2 GUCA1A TIAM1 CISH IGHA1 TIMP1 MUTYH HRAS ATP5IF1 TNFRSF1A SLCO2A1 CD226 COL1A2 PLCE1 ACE LRP8 RHD NRAS GSTA1
MET EIF2B5 PRSS1 GGH NPY MT-ND6 TNFSF11 NCOA1 BCL9 ITGAM SLIT3 DDAH1 OPA1 HFM1 LY96 TARDBP KCNJ10 SHBG ALDH7A1 CPT1B MSMB OTX2 RAPGEF6 WFDC2 CACNA1S
PAX7 LTBP2 LDLR KCTD12 TAP1 AZF1 CEBPA DNMT1 NOD2 PNMT PPP1R1B HTT ZBTB17 APLN RET RUNX3 PHF11 LRP5 ZNF510 GABRG2 SOSTDC1 MIR146A CXCL5 HYAL3 CYP27A1
DPP6 HADHB KLK3 SLC6A2 NOS1AP PSENEN SUSD2 PMS2 LUM PRKACB TMPRSS6 BMP8B EZR MYH14 TREM2 TFAP4 RASAL1 CYB5R3 CYP27B1 SMARCAL1 HOXD4 LMX1B HMOX1 LIG4 SOX6
BACH2 ZNF652 CYP17A1 FCGR2A SCNN1A MLXIPL MESP2 PCDH19 RNLS TACR1 RHOBTB2 FABP1 RNF43 MBTPS2 CYP3A4 OTOF C5AR2 SLC44A2 MOV10 NRXN3 MTTP ESR2 PAX3 PIP4K2A GGCX
HP MTOR PTGDR2 ROR2 NRG3 TFAP2A CPB2 MAOA GREB1 SLC2A14 GBA1 PCSK9 ABCG1 MS4A6A COL11A1 RIPK2 GRK4 TREM1 FUS ADH1B CACNB2 HSPD1 KRT17 NLGN3 CHRNA5
FADS1 TNFRSF11B CDK5RAP2 CSNK2A1 VTN PRRC2A CNTROB TERC PPP1R13L SP110 VCP CAST AS3MT OAZ1 TNFRSF6B CPT2 MKI67 DRD4 ITPKC CP TCF4 ATP2A2 XYLT2 TFAP2B SELL
PRKCH NQO1 CXCL16 CYLD POLR1H EXT1 CDKN2A TSNAX LTC4S EML4 MBL2 HAVCR2 FAIM2 PLIN1 AXIN2 POU3F4 ABCG5 GNB3 KIR2DL5B PRKCB BMP15 CHRNB2 MGST2 IL4R HHEX
CHM PTGDS TCOF1 CD33 NYX SUSD4 RASGRP1 TIMD4 STMN1 SAG MARK3 NRXN1 KIR2DL3 ACACB GLA RASSF1 GAB2 MYBPC3 GPI FZD3 EPHX1 RASA1 PDCD1 IKZF1 MED1
TLR10 LOC728637 SQSTM1 BCL10 NAIP RAB29 SEMA3A HNF1B UGT1A8 BACE1 RIC3 SUMO4 COMT CHST6 SCN5A TNFRSF10A POU5F1B MARCO KRT6A CLEC16A SERPINE2 HFE SLC41A1 PABPN1 GLB1
PXK ATF6 APC PKP2 PRDM1 OSBPL9 GREM2 DNAH5 MTAP PARP1 RECQL5 CDH23 APOBEC3G SIRT1 LAPTM4B NAT2 SLC2A2 CRYGS GAA LOX HIF1A AURKA SLC11A1 LCN2 SYN3
PPP1R3A SMAD3 POSTN IVD CDAN1 UCP3 TP53 COL7A1 SCN1A CYP1B1 ROS1 MAF ITK NOS3 HLA-DQA2 DGKD GRM3 HDAC3 HTR1A CFHR3 MUC1 CYP1A2 MAP4K5 SLC45A2 TMEM106B
TRPM6 ANGPTL4 XPA CCR6 SOX2 ELMO1 MIR148A EIF4G1 GALNT3 DNASE1 TGFBR1 PPP2R5E PROS1 CRYGC ACAT1 RPGR PTCH2 ELOVL2 PJVK TDRD7 CCN6 UMODL1 DRD2 NODAL PTS
EDARADD ICAM4 TNFRSF1B MMP11 NRL STAB1 DEFB1 APPL1 MFSD2A BACE2 FGF1 APOC3 HLCS TNFSF13 PROCR SMN2 FUT2 SALL4 HSD17B3 WWC1 MIR106B ZBTB38 HPDL MIR124-1 AR
TENT5A FYN MIR137 GJA4 SART3 HLA-DMA APOA1 PADI4 MT-TG ATP2B1 HMGCR MIR335 TGFB3 FXYD6 ENAM CASP10 CDK2 IL4 CYP8B1 TBX6 QKI ZNF782 CCDC62 NOG ASXL1
MNX1 TWNK PPARA SFTPB MBD4 TYMS AKR1C3 JMY HNMT COL18A1 DRD5 SPAST MSRA FSHB ATXN2 SFTPA1 SMYD3 WWOX CYP11A1 C3 CCNB1 GABRB3 DNAJC6 LINGO1 F13A1
MFN2 SCGB1A1 SH3BP2 ADCY3 NAPG C1QA FABP2 IGFBP4 FCGR2B ITPR2 UGT1A9 PTGS1 CYP4V2 IGFBP2 MDM4 MTRR KDM5A CHI3L1 TYMP CXCR4 IL18 MT-TM DIO2 POU5F1 CR1
SLC12A3 UGT1A SCAP RAG1 KLRK1 SF3B1 CDH1 CRYBB2 ABCG8 SPP1 ZDHHC8 DCN SEPTIN9 IGF2BP2 CFC1 TOP2A ADAR MIR20A MTHFD1 PAPPA AQP5 KLK4 TOMM40 ADORA2A IL36RN
FZD4 CKM CRB1 SOCS3 TPH1 CTSC ITGB2 PRKAG2 MSTN SLCO1B1 ATG5 SCGB3A2 ARHGEF11 LBP FCN3 MBD1 CFB IDE DLG4 TMEM18 KCND3 TNF MT-ND5 SLC16A4 ATXN3
IL3 RXRA GGT1 MSH2 MIR100HG EDNRB GJB2 FABP5 CACNA1C HBB NRG1 FOLR1 CTLA4 SAA2 CHGB VRK1 SCNN1B HLA-DMB DGAT2 LPA NDUFV2 CALR SC5D ABO APCDD1
NCSTN FAR1 SORT1 TTBK1 NTRK2 CCL8 RPLP1 TYK2 CRP DUSP6 PCDH11X SMN1 ALOX5 CDK1 MT-ATP6 TNIP1 FRZB MTMR2 EDA2R CX3CR1 WNT7A KRAS PAX9 FIGLA PON2
DPP4 C4B LHX1 TNFAIP8 GRK6 NOS1 TCN2 PLOD1 FGFR1 CYP2J2 NR3C1 TPMT GCG PCA3 DNAAF4 DGKH C5 C1GALT1C1 MIR499A USP24 MMP21 AIRE NLGN4X HLA-E SERPINF1
GPX1 TBX5 QPCT INS FGF20 KIF21A GOLM1 FGF2 MMEL1 IFIH1 TGFBI GABBR1 TET2 STEAP4 GPR3 ATM APLNR DMD G6PD ATP1B1 ABCA7 BRCA2 UBQLN1 FCGR3A DAZL
PMP22 SLC6A3 COL4A5 CYP2B6 PARK7 SOD2 DRD3 CD40 ABCC11 SLC22A12 KHDC3L GHRH F7 VRK2 PDGFRA SLC11A2 P3H1 HAVCR1 SLC2A9 DEFA1A3 NEWENTRY CCR7 MIR502 FAS TIMP2
PTPN1 LRP2 FCGR3B PCSK1 BEAN1 CCL19 UCP1 ATXN7 TGFB1 TRA CHRNG RNF114 PTPN11 ADIPOQ YWHAE CLEC4M PELP1 RTN4 FGF10 PITX1 RHO PKD1 DMC1 FA2H SH2B1
PITX2 C1GALT1 TEX15 IGF2 PGR THBS1 ACVRL1 IL1R2 ADAMTS13 PSEN2 POR PKP1 ATP6V0A4 TRAPPC2 CES1P1 POLE PHLDB1 MIF FOXE1 IGFBP3 ABCA13 DHTKD1 CCK NOS2 RELN
MIR155 TH CAMSAP2 ACE2 GPR143 PTGDR BBS7 SP3 CYP2E1 G6PC1 CD209 KCTD15 CXCL14 S100B LMX1A TAP2 PRDM16 EDN1 BCHE FGFR3 KRT9 SLC4A1 IFNGR1 DAOA SFTPA2
USH2A VTCN1 CRTC3 ISL1 KCNH1 ASPN PACRG MIR34B CCL2 LAMP3 DFNA53 AGT SLC19A2 TNFSF4 CYP11B1 IL20 FAM167A FTO UTS2 GLI3 KLKB1 ERBB3 CFH MLH1 FOXP3
APOA5 MIR143 F2R PSCA LRRTM3 TIMP3 AZIN1 HSPB1 ATP8B1 C9orf72 CASP9 IL12RB1 NCAM1 FLNC SLC30A2 CFTR BRCA1 UBE2B APOH CCNE1 VKORC1 SLC26A2 MMP7 NRP1 HOXB13
HBA2 MME SNCA HLA-A NINJ2 HMGN3 GSTM1 RUNX2 NPHS2 P2RY11 HOMEZ HSF4 DRD1 IL17RC PRRT2 DNAJC5 IL33 GIGYF2 CRYBA1 SREBF1 PKD2 FBN3 S100A9 TG SNAPC4
MMP1 IL5RA MN1 CACNA1G TRPM5 PRND BRIP1 MRC1 GATA4 SLC22A5 PICALM CBR3 CCR2 ADSS2 ACVR1 ETFDH EGFR CCL21 RAB7A BAG3 PON1 SSH1 LPAL2 CLCN7 ANTXR2
CSNK1E ADD1 ABCA1 IL1RN OCA2 TACR2 CYP2C19 GPT MRTFA COL4A3 XRCC6 ABCG2 SGCE HOXB9 MICA C2 KCNJ11 RTEL1 SYN2 EGR1 UROD HMBS MIR27B MIR135B TF
P2RY1 IGF1R GRIN2B HDAC2 ITIH1 IREB2 RP1 FGFR4 BANK1 MCM7 AKT2 ALK FOXP2 NR4A2 KIF11 MMP2 SREBF2 NEDD4L AP3S1 IL7R CALHM1 POLG DLG3 VIPR2 APP
BTD DROSHA ATP7B DAZ1 MS4A2 APBA2 TLR9 CYP2A13 PIN1 GABRB2 BDNF IL3RA CIITA LITAF MIR7-3 ADAM17 KCNQ1 CCL4 PTGIS HAS2 NPM1 TSHR WAS ATL1 TSPAN18
XPC CD14 TLR3 NOBOX CCDC26 PLP1 ALOX5AP SERPINA13P RHOC SHANK2 F5 GABRA1 HTRA2 PFN1 CYBA SELENOS TLR7 ABI3BP HLA-C CMA1 SLC25A38 NPR3 WT1 NOTCH3 GJA8
PTPN2 TDRP ACTN3 AHSG ALDH1A2 ENPP1 ARL6IP5 MIR181B1 RDH8 CRHR1 AQP4 SST ALPK1 FADS2 HTR1D ITGA2 SMAD7 SLC22A2 ZNF804A FUT1 BTLA CD70 BMP7 GAL PARD3
FEM1A SNRNP200 RYR2 NPR2 MYH9 DKK4 PDE8B HLA-DRB1 MDGA2 TBX1 PDGFRB HLA-DRA PLA2G4C AAGAB SMAD4 MIR375 EGLN2 DCANP1 FGF18 GRHL2 TBC1D22A COL1A1 ETS1 LMBR1 SEMA5A
PSMA6 SCN4A RTN4R PMEL AARS1 REN REST ANKH GJB6 ERBB4 MECP2 DACT1 AQP2 MMACHC EDAR VPS33B PDE4B IGHMBP2 NKX3-1 CETP NTF4 KCNE1 CLIC4 COL6A4P1 IL10RA
IL27 WFS1 LCAT MXRA5 PNPLA3 ANXA5 ERAP1 ELF1 CHN2 KMT5A PARL PHOX2B SULT1A1 MSX2 MX1 DES IFNL3 MDM2 FPGS GUCY2D JAK2 GRN TNFSF10 PHEX LTF
MIR7-2 BEST1 SLC25A13 CDX2 CHEK2 FABP4 GC MAPK7 EXT2 CIP2A COL6A2 ABCC1 ALDH2 GPX4 ADAM10 DACH1 MAMLD1 ABCB11 VEGFA IDH1 CFI INHBA TNFRSF4 FECH TTR
GDF15 PPARD ACAN KRT14 IL15 KIT POLR1G USP40 UGT1A1 NEUROD1 NPPB CHKB CILP MSX1 DAO EPHA2 MPL ATP2B2 CFHR1 DSCAM GCH1 LOXL1 FCRL3 NAMPT MMP13
MMP3 CARD9 XIAP MAOB HINT1 ABCC8 FSHR FAAH GATA3 HCRT ICAM1 LIPC KNG1 LRRC4 ZFHX3 SLC22A4 TNFRSF14 MYCL GJB3 BMP3 OLIG2 KMT2C IFITM5 STAT6 ADA
CYP2A6 PLEKHA7 CRHR2 ITPA RETN DENND1A SCARB2 TSLP AVP DYSF GPX3 USP9Y CCND2 CDK11A MTHFD1L MT-ND3 MYOC PARK16 BRAP RIOX2 ANG ST8SIA2 GRK5 PNPLA2 PSORS4
KCNQ2 HTRA1 TNFAIP3 UGT1A4 FTSJ1 SLC15A2 DAZ2 PBX1 TGFBR2 EBI3 NOTCH4 MT-TQ CYP46A1 MT-ND1 ABCD1 GP1BA AZGP1 ITGA2B GH1 KDR UBE2L3 SFRP1 SLC30A8 CYP2D6 APPL2
G6PC2 SPATA7 XRCC3 CXCL10 CNR2 SFTPD EXO1 ICOS TRPS1 FOXO1 APOL6 CTNNB1 DCT PALB2 F11 GNPTG DAB1 APOBEC3F RP2 WNT4 BFSP2 FOXL2 PTPRD HLA-DQA1 BFSP1
HTR3A PDGFD NEDD9 FSCN2 KIF6 FLT3 CREG1 CD2 TPH2 CSF2RB SNAP25 ADRB2 IL1B CLOCK MEF2A CD40LG SEC16B CAMK1G MIR218-1 SYNGR1 PDLIM5 XRCC5 TFF2 ERCC5 GALC
RGS4 AGXT GJB1 TLR6 HNF4A MPO LRP1 CYP7B1 DTNBP1 ACSL6 FGF19 TRIM5 ORMDL3 NPSR1 FST APOBEC3B OGG1 TIRAP MIR196A1 CTNND2 AHR MTNR1A WNT10A ABL1 DUSP12
IRF3 CYP21A2 DDX43 NTRK1 TLR5 HLA-DQB1 CALM1 MYT1L CYP2C9 EDA EIF2B4 SLC1A1 DMBT1 KRT86 CAMKK1 SIAH2 ZG16B NTSR1 SERPINA3 MAN2A1 TRPC1 CYP2C8 HNF1A LBX1 LIPG
SORCS1 APOC1 NF1 HSPA1B CD36 BPIFA1 EIF2AK4 SNCG PPARG MIR34C GSTT1 XRCC1 KIR2DS5 MICB SLC2A4 CIDEA MGP MPZL1 GAK IFRD1 ADRB1 CCL20 SFRP5 AKT3 GPR174
RYBP PLA2R1 CYP4A11 NPY2R KCNJ5 CYP19A1 RARB BMP2 THADA MIR34A VHL CAT MDGA1 OCRL KCNK17 PROM1 VIM MRPS30 MCPH1 SIM2 LCT MRPL3 GRM7 AMELY MEGF10
INPP5D FGF21 FCN2 COL6A3 MMP9 FGF5 MIR196A2 CRY1 PCK1 ATP1B4 CD38 SP8 GDF5 FBXO7 GRIN1 MTNR1B RB1 IFITM3 DCK SLC22A3 EPAS1 OPRM1 ITGB3 ERBB2 PAX4
PPP1R3B CLCN5 LPIN1 FGF14 SLC45A3 GNAL PRF1 CDH7 LPL VDR SERPINB7 BMP4 BRAF SOX10 HTR1B CCL5 NKX2-1 SNHG32 DPH5 FHIT GNE MMP12 LGR4 CLDN5 ARG1
RHOA BLK CDC73 PDE4D STK39 CHL1 TFAM AVPR2 CACNA1A MYO5B ATP7A BST1 GABRA6 ERCC6 HORMAD2 LRP6 WNT5A REEP1 NPPA PINK1 PDCD6IP EGF SERPINA12 KCNN3 LPAR6
SOD1 ALMS1 MEN1 SDHD MBP

Gene list: chinese
Denotes the inhabitants of China, a person from there, or their descendants elsewhere. (Experimental Factor Ontology, EFO_0003157)
